multinucleated neurons, anhydramnios, renal dysplasia, cerebellar hypoplasia and hydranencephaly
Rattus norvegicus, Alliance of Genome Resources disease annotations

A syndrome that is characterized by severe hydranencephaly with almost complete absence of the cerebral hemispheres, which are replaced by fluid, relative preservation of the posterior fossa structures, and renal dysplasia or agenesis and has material basis in autosomal recessive homozygous mutation in the CEP55 gene on chromosome 10q23.

Identifier: DOID:0080327
Synonyms: hydranencephaly with renal aplasia-dysplasia; MARCH; MULTINUCLEATED NEURONS-ANHYDRAMNIOS-RENAL DYSPLASIA-CEREBELLAR HYPOPLASIA-HYDRANENCEPHALY SYNDROME
Parent terms: is a autosomal recessive disease; is a syndrome; is a hydranencephaly; is a kidney disease
Evidence codes: IEA electronic annotation

Associated genes (1):
- Cep55 (centrosomal protein 55): implicated via orthology, IEA based on CEP55 (Hsa), cep55l (Dre)
